positive regulation of striated muscle tissue development
Homo sapiens, Gene Ontology annotations

Any process that activates or increases the frequency, rate or extent of striated muscle development.

Identifier: GO:0045844
Synonyms: up regulation of striated muscle development; up-regulation of striated muscle development; upregulation of striated muscle development
Parent terms: is a regulation of striated muscle tissue development; is a positive regulation of muscle organ development; is a positive regulation of muscle tissue development
Regulates: positively regulates striated muscle tissue development
Child terms with annotated genes: positive regulation of skeletal muscle tissue development (13)
Aspect: biological process
Evidence codes: IDA direct assay

Genes annotated directly (1):
- MRTFB (myocardin related transcription factor B): involved in, IDA PMID:14565952

Further genes annotated to more specific terms (13):
MYOG, CTNNB1, SHOX2, DLL1, WNT3A, NACA, MYF6, ACTN3, LMOD3, IGF2, MYOD1, MEF2C, MYF5
